# cataract 17 multiple types

Organism: Danio rerio
Source: Alliance of Genome Resources disease annotations
Evidence codes: IEA electronic annotation

A cataract that has material basis in heterozygous or homozygous mutation in the beta-B1 crystallin gene (CRYBB1) on chromosome 22q12.

Associated genes (2):
- crybb1 (crystallin, beta B1): implicated via orthology, IEA based on CRYBB1 (Hsa)
- crybb1l2 (crystallin, beta B1, like 2): implicated via orthology, IEA based on CRYBB1 (Hsa)

Identifier: DOID:0110270
Synonyms: CATARACT 17; CATARACT 17, MULTIPLE TYPES, WITH OR WITHOUT MICROCORNEA; Cataract, Congenital Nuclear, Autosomal Recessive 3; CATCN3; CRYBB1-RELATED DISORDER; CTRCT17
Parent terms: is a autosomal dominant disease; is a autosomal recessive disease; is a cataract; is a Hereditary Eye Diseases
